microRNA set: Tmbim6
Species: Mus musculus
Database: miEAA, NPInter mature

microRNAs (22):
- mmu-miR-128-3p
- mmu-miR-144-3p
- mmu-miR-1839-3p
- mmu-miR-1963
- mmu-miR-208a-3p
- mmu-miR-208b-3p
- mmu-miR-27a-3p
- mmu-miR-27b-3p
- mmu-miR-291a-3p
- mmu-miR-291b-3p
- mmu-miR-294-3p
- mmu-miR-376a-3p
- mmu-miR-376b-3p
- mmu-miR-376c-3p
- mmu-miR-380-3p
- mmu-miR-499-5p
- mmu-miR-6240
- mmu-miR-6539
- mmu-miR-673-3p
- mmu-miR-679-5p
- mmu-miR-690
- mmu-miR-759
